Relations of Homo sapiens OFCC1 in MSigDB transcription factor motif sets, through Pathway Commons

OFCC1 has its expression controlled by ATP12A; CEBPA; ETS2; FOXF2; GFI1; HAND1; LEF1; LHX3; MEF2A; MEIS1; PAX2; POU6F1; STAT5A; STAT6; TCF3; VSX1; ZEB1; ZNF384.